Organism: Homo sapiens
Source: Harmonizome dataset GO Biological Process Annotations 2015
Set type: biological process

Genes (295):
FURIN, F2, MMP9, XIAP, APLP2, USP14, SERPINA10, SPINK7, TIMP3, NLRC4, SERPINI1, ARRB1, GAS6, WFDC13, IFI6, FABP1, ECM1, PLAT, TRIAP1, WAC, ANAPC1, WNT9A, PRKCG, MDM2, SPINK13,
USP47, SSPOP, FNIP1, N4BP1, TPR, KLHL22, R3HDML, GABARAPL2, WFDC8, SERPINB5, MT3, CST4, SERPINE1, IFI16, SERPINB11, NLE1, BCL2L12, CSNK2A2, SFRP2, WFDC1, SERPINB3, SERPINA4, PSEN1, WFDC5, CRB2,
RPS6KA1, ITIH4, CST7, BIRC5, IGBP1, HRG, PRDX3, NAIP, CARD18, CDC26, RAG1, KLF4, ANAPC7, PI16, THBS1, CST2, SERPINH1, DPEP1, SERPINA9, BIRC8, SH3RF1, APP, NELL1, PBK, SRC,
ANAPC11, SHH, WFIKKN1, DHCR24, CARD17P, TNFAIP8, PLK1, SPINT3, CLN3, PAX2, AMBP, LCN1, CARD16, POR, SERPINA5, PCSK1N, TNFSF14, INS, COL28A1, SPINK14, GIPC1, TAF9, SERPINI2, BIRC6, CSNK2A1,
A2M, TTK, PSMF1, WFDC2, MICAL1, DDX3X, PICALM, ANAPC2, SERPINB10, RPS6KA3, CDKN2D, SERPINB4, TLK2, CSTL1, HSP90AB1, WNT1, SUFU, SERPINB12, SPINK6, ZNF207, SVIP, SERPINE2, MAD2L2, CAST, SPINT4,
CLN8, LAMTOR5, PAPLN, MAD2L1, PAK2, PARK7, PTTG1, SERPINB13, PRDX5, SLPI, SERPINB1, WFDC3, COL7A1, CR1, CDC23, TIMP2, PROS1, TRIM39, RAB23, VIL1, SERPINF1, SPINK9, PI15, UBXN1, SERPIND1,
KNG1, CRYAB, INTS1, C3, SPINT1, DNAJB6, COL6A3, CRIM1, ITIH3, ATM, APC, BUB1, RNF34, CD44, BAG5, CST9L, NGF, PML, CST11, SERPINB8, STIL, ANAPC10, AHSG, USP44, SERPINB6,
ANAPC4, SERPINB7, MAD1L1, HERPUD1, TFPI2, SERPINA6, CD109, SPINK1, LXN, UBE2C, PEBP1, SORL1, CDK5, IDE, BUB3, ITIH6, SPINK5, CDC27, VEGFA, SPINT2, COL4A3, SPOCK1, CST8, BIRC7, TIMP4,
OPRPN, GPI, SPOCK3, CD27, HMSD, SPINK4, CST6, SERPINF2, SIAH2, CSTB, UMODL1, HGF, C5, CPAMD8, PLAUR, IL6, DNAJC1, FBXO5, RECK, IL10, SERPINA3, PTPN3, WFIKKN2, WFDC12, VTN,
ATRAID, SNCA, AVP, SPINK8, GPC3, IL24, HFE, CST1, BUB1B, SERPINC1, CST3, CCAR2, BIRC2, SERPINA1, CDC16, TIMP1, ARRB2, RAF1, LEF1, TEX14, CENPF, MAP2K5, WFDC10B, GPX1, SERPINB9,
ITIH5, SERPING1, NR1H2, UCHL5, PSMG2, TFAP2B, BAG6, AQP1, CDC20, MRTFA, SERPINA11, AGT, SERPINA12, ANOS1, FETUB, SFN, AKT1, PCID2, SPINK2, SPP2, RFFL, SENP1, WFDC10A, ITIH1, CSTA,
HDAC6, TFPI, SERPINA7, FHIT, UBE2D1, BIRC3, DAB2IP, ANAPC5, RENBP, CST9, OPHN1, BST2, ITIH2, CST5, PDCL3, UBE2E1, SERPINB2, SERPINE3, NOL3, PI3

Set: negative regulation of proteolysis
Any process that stops, prevents, or reduces the frequency, rate or extent of the hydrolysis of a peptide bond or bonds within a protein. (Gene Ontology, GO_0045861)
Link: http://amigo.geneontology.org/amigo/term/GO:0045861
